# ZBTB6 (zinc finger and BTB domain containing 6)

Organism: Homo sapiens
Source: ChEA3 tissue library, prostate
Content: genes co-expressed with the factor in samples of this tissue

Co-expressed genes (300):
CAAP1, PPP6C, RANBP6, ZBTB33, PRELID3B, TRUB1, RBM18, CCNT1, ASB7, ZFP1, MFAP3, JADE3, DHX40, FBXO45, PEX12, ARPP19, GPAM, UBQLN1, MIER3, TWF1, RMI1, ISCA1, BBS10, CDC23, MTFR1,
FAF2, GFM2, ZNF92, GDI2, UBE2G1, DCAF12, MMGT1, COPS3, PET117, FBXO28, CAPRIN1, MIS12, PSMC2, AAGAB, RHOT1, VBP1, SMG8, SMIM13, LYPLA1, MTPN, CNOT7, COPS2, ATF1, PDCL, ZW10,
GLE1, DCLRE1A, MRPL45, TRIM23, CCT2, RIMOC1, ABITRAM, MAPRE1, CARNMT1, ZNF770, POLE3, ENOPH1, RAB10, RAD23B, SGPP1, POLR3F, KLHL9, RARS1, HNRNPK, C5orf15, MMUT, HBS1L, COPB1, POT1, SMU1,
NOL11, SET, RFK, PSMD10, CAND1, TMEM9B, CEP20, SELENOI, CCDC126, CCT8, GOLGA7, SAMTOR, C5orf22, PIGW, VAMP7, KANSL2, IPO7, C6orf120, GID8, DLD, THAP10, SLC71A2, YWHAG, HSDL2, STRAP,
RPL6, NLN, ACTL6A, GTF2A1, CSTF3, SLC9A6, GPN3, EID1, CCDC117, TMX2, POGLUT2, ASF1A, EXOC5, BTBD1, ARMC1, HSF2, GHITM, PTER, NIPA2, RB1, FAM114A2, PIK3R4, DLAT, MRPL44, TRMT10C,
PLAA, API5, ZNF420, GTF2A2, TOMM22, PPP2CA, SUCLA2, IPO11, MRPL19, PPA1, STARD7, RRN3, XRCC5, SLC39A9, CCT6A, KDM1B, AGPAT5, PRDX3, DPM1, TMED7, CIAO2A, KLHL11, FAM199X, COMMD2, HAUS6,
ABRAXAS2, RAB14, TAF5, EIF1AX, HSPA14, ZFP91, NECAP1, PAFAH1B2, EIF3M, FASTKD5, UTP18, RAD17, KBTBD7, TAF9, LNX2, G3BP1, CNOT8, RABL3, NKRF, MTMR6, CYCS, ALG2, MRPS35, C1QBP, NUS1,
MRPL50, PRPSAP2, CENPQ, ATPSCKMT, GTF3C4, RPA1, TRIAP1, SMIM30, PRRC1, PUS3, MINPP1, PPIL1, CPSF3, CNOT6, ZNF287, LAMP2, ATL3, AGGF1, RAMAC, BAG4, SEPHS1, UBE2V2, OSBP, NDUFAB1, PSMA4,
MTCH2, DCPH1, HNRNPF, MIEF1, DBR1, ATP5F1B, RIOK2, PRRG1, YWHAE, SDHD, KIFBP, OPA1, PPIA, PPP1CC, RPAP3, HSDL1, RINT1, VDAC1, CCNG1, DCK, SLC27A2, DCUN1D5, DOLPP1, TRMT10A, PPAT,
PMPCB, ZBED8, ARL6IP1, RTN3, ZNF138, HCCS, YEATS4, TSFM, UHMK1, ABCB7, RP11-111K18.1, ZBED8L, MRPL51, PAIP1, OSBPL11, EIF2S1, GRSF1, UQCRC2, INTS2, CBX3, RCN2, UQCRFS1, G3BP2, CDC123, DHX9,
CPSF2, OLA1, SPRTN, TFB2M, TMEM126A, AIMP2, GRPEL2, RPL27, TRMO, TEFM, ETFA, RP11-598P20.3, FYTTD1, WDR36, TSN, AASDHPPT, E2F3, MRPS30, KARS1, EID2, PSMD12, SMIM15, RPS25, MOSPD1, TIGD2,
ORC5, BBS7, TCP1, ZBTB14, YARS2, TMEM106C, CLP1, SRP54, RBBP9, MCMBP, PDCD2L, SDHAF3, UBE4A, MRPL49, ZBTB9, DOLK, SF3B6, CKS2, NPM1, MRPL15, RPL4, GNPDA2, FBXW11, MBLAC2, SMNDC1
